Cul5-RING ubiquitin ligase complex (GO:0031466)
Mus musculus, miEAA, GO Annotations indirect mature

microRNAs (4):
- mmu-miR-495-3p
- mmu-miR-340-5p
- mmu-miR-1192
- mmu-miR-17-5p
